Organism: Mus musculus
Source: miEAA, GO Annotations indirect mature

microRNAs (14):
mmu-miR-10a-5p, mmu-miR-10b-5p, mmu-miR-1192, mmu-miR-1195, mmu-miR-3082-5p, mmu-miR-3089-5p, mmu-miR-339-5p, mmu-miR-431-5p, mmu-miR-494-3p, mmu-miR-495-3p, mmu-miR-665-3p, mmu-miR-669e-5p, mmu-miR-706, mmu-miR-804

microRNA set: protein import into peroxisome matrix, docking (GO:0016560)
